Disease: familial focal epilepsy with variable foci 2
Species: Danio rerio
Database: Alliance of Genome Resources disease annotations
Description: A familial focal epilepsy with variable foci that has material basis in heterozygous mutation in the NPRL2 gene on chromosome 3p21.
Identifier: DOID:0081422
Synonyms: FFEVF2; NPRL2-RELATED CONDITION
Parent terms: is a familial focal epilepsy with variable foci
Evidence codes: IEA electronic annotation

Associated genes (1):
- nprl2 (NPR2 like, GATOR1 complex subunit): implicated via orthology, IEA based on NPRL2 (Hsa), Nprl2 (Dme)
